positive regulation of small gtpase mediated signal transduction
Homo sapiens, Harmonizome dataset GO Biological Process Annotations

Any process that activates or increases the frequency, rate or extent of small GTPase mediated signal transduction. (Gene Ontology, GO_0051057)

Link: http://amigo.geneontology.org/amigo/term/GO:0051057
Set type: biological process
Association: gene-biological process associations from curated gene annotations
Measurement: association by literature curation

Genes (36):
ABRA, ADGRG1, ALS2, APOA1, ARRB1, CAMK2D, CDON, COL3A1, CSF1, DGKI, EPO, F2R, F2RL1, FGF10, GPR55, HRAS, IGF1, ITPKB, KITLG, KRAS, LPAR1, LPAR2, MAP2K1, MMD2, NOTCH2,
NRAS, NRG1, NTRK1, RAC1, RASGEF1A, RASGRF1, RASGRP4, RELN, SHOC2, SOS1, SOS2
